Organism: Homo sapiens
Source: miEAA, NPInter mature

microRNAs (2):
- hsa-miR-1538
- hsa-miR-3124-5p

microRNA set: PPP2R3B
